# ZNF282 (zinc finger protein 282)

Organism: Homo sapiens
Source: ChEA3 tissue library, liver
Content: genes co-expressed with the factor in samples of this tissue

Co-expressed genes (300):
ZNF777, INTS1, SCAF1, TRIM28, GMEB2, U2AF2, WIZ, BTBD2, NELFB, DDX54, MAP3K10, PPP1R37, ZNF865, CENPB, UPF1, ZNF579, SETD1A, GTF2F1, USP19, AGAP3, DHX30, SCRIB, DHX37, CACTIN, BAG6,
ZNF598, DNAAF5, LONP1, TRAF7, KHSRP, DVL1, MED24, SBF1, TAOK2, TAF6, MYPOP, NACC1, EVI5L, TMEM201, MAP2K7, CAPN15, ZNF787, HNRNPUL1, SART1, UBE2M, SLC12A9, C19orf47, APC2, ZNF628, XAB2,
CHERP, CEP131, DCTN1, CTB-50L17.10, DCAF15, TNRC18, ARHGAP39, CIZ1, TIGD5, REPIN1, KRABD3, PCNX3, CSNK1G2, SH3BP5L, MBD3, TBC1D10B, PTPN23, TSSK6, CPSF1, VARS1, MAP2K2, AP5Z1, PRRC2A, ZNF142, SACK1H,
PDAP1, ABHD16B, SMARCA4, PTBP1, PIK3R2, SYMPK, LSM14B, EHMT2, STRN4, BRF1, EPN1, POLRMT, RPTOR, NOC2L, EIF4G1, NDOR1, SNAPC4, SH3GL1, PPP1R12C, HCFC1, PRPF19, RTEL1, AXIN1, RPL28, PKN1,
ANAPC2, MLLT1, RNF40, RAVER1, SENP3, RNF31, DAZAP1, MTA1, PPP6R1, GNB2, ZNF219, IRF2BP1, RBM15B, SLC4A2, GSK3A, ZBTB12, FBRSL1, PIAS4, NCKAP5L, MED22, EIF3B, BICRA, TMEM250, HSF1, SPINDOC,
PLEC, IP6K1, ATP13A1, INO80B, CAD, DDX49, ZNF646, IRAK1, SAMD4B, POLD1, ZBTB17, CIC, INCENP, PAK4, BOP1, PLCB3, ZMYND19, FBF1, CABIN1, RECQL4, ATAD3A, SNX8, RP11-958N24.1, ENTREP3, PNPLA6,
ZNF707, GATAD2A, RAB35, DHX16, RPS6KA4, PHRF1, NCOR2, CARM1, NPLOC4, SNRNP200, ESS2, POLR1A, FBXO46, SAMD1, ARHGEF18, FBXL19, ZNF746, IPO13, NOL6, MYO19, B4GALT2, GCN1, DGKZ, HDAC5, ANKRD13B,
RANBP3, FBRS, ERCC2, MAP3K11, CCDC97, MEN1, FXR2, RABL6, RPAP1, XRCC3, RABEP2, CTBP1, MYBBP1A, TAB1, AP1B1, MED25, JADE2, ZNF503, FIZ1, MAFG, BRAT1, ZNF213, TSC22D4, HMGXB3, CCDC71,
THRA, ZC3H4, DHX34, CRTC1, SF3A2, TONSL, MARK4, PLEKHM2, AP2A1, UNKL, GIGYF1, DMWD, TSSK5P, RFX1, ATF6B, AMBRA1, GJD3, SND1, DVL2, CUEDC1, SMPD4, PIP5K1C, FTSJ3, USP5, SIX5,
CPSF4, RBM42, PKD1, PKD1P1, INTS11, DHX38, QARS, ABCF1, CLCN7, ZNF783, E4F1, BORCS8-MEF2B, NLE1, RPL8, NFKBIL1, DNAJC5, CAPN10, FRS3, RNF187, REXO4, SOX12, TNPO2, OGDH, SAP130, RBM10,
MAP7D1, RNF44, CCDC9, ZNF784, IPO4, DOT1L, MEX3D, ZNF768, TCOF1, ACTN4, ANO8, GTF2IRD1, REXO1, VPS18, ZC3H7B, ZNF696, SMYD5, PKN3, GOLGA2, SRRT, TBKBP1, ANKS6, ADAM11, PLOD3, SIN3B,
FASTK, MIER2, KLC2, TRMT61A, KIAA0930, ARHGDIA, RNPEPL1, NCLN, FOXK2, GNA11, BAP1, NCDN, ERF, PKD1P6, ZSWIM4, ZDHHC8, MAU2, SRM, PDXK, ZBTB22, PACS2, MICALL1, ABCB8, ZNF212, EEF2
